Organism: Mus musculus
Source: Alliance of Genome Resources disease annotations
Evidence codes: IEA electronic annotation; TAS traceable author statement

Associated genes (14):
- Inpp5e (inositol polyphosphate-5-phosphatase E): implicated via orthology, IEA based on INPP5E (Hsa), inpp5e (Dre)
- B9d2 (B9 protein domain 2): implicated via orthology, IEA based on mksr-2 (Cel)
- Fam149b (family with sequence similarity 149, member B): implicated via orthology, IEA based on FAM149B1 (Hsa)
- Arl13b (ADP-ribosylation factor-like 13B): implicated via orthology, IEA based on arl-13 (Cel)
- Tmem218 (transmembrane protein 218): implicated via orthology, IEA based on TMEM218 (Hsa)
- Arl3 (ADP-ribosylation factor-like 3): implicated via orthology, IEA based on ARL3 (Hsa)
- Ahi1 (Abelson helper integration site 1): implicated via orthology, IEA based on ahi1 (Dre)
- Zic1 (zinc finger protein of the cerebellum 1): implicated, TAS (Zic1<tm1Jaru>) PMID:11699604
- Tmem216 (transmembrane protein 216): implicated via orthology, IEA based on TMEM216 (Hsa)
- Cc2d2a (coiled-coil and C2 domain containing 2A): implicated via orthology, IEA based on cc2d2a (Dre)
- Tmem237 (transmembrane protein 237): implicated via orthology, IEA based on TMEM237 (Hsa), jbts-14 (Cel)
- Togaram1 (TOG array regulator of axonemal microtubules 1): implicated via orthology, IEA based on TOGARAM1 (Hsa), togaram1 (Dre)
- Ift74 (intraflagellar transport 74): implicated via orthology, IEA based on IFT74 (Hsa)
- 4933427D14Rik (RIKEN cDNA 4933427D14 gene): implicated via orthology, IEA based on KIAA0753 (Hsa)

Further genes annotated to more specific terms (26):
2700049A03Rik Cspp1 Tmem67 Cplane1 Cep290 Tctn3 Cep104 Rpgrip1l Nphp4 Nphp1 Tmem138 Mks1 Katnip Pibf1 Cep120 Armc9 Tmem231 Tctn1 B9d1 Ofd1 Zfp423 Tctn2 Cep41 Pde6d Ttc21b
Sufu

Disease: Joubert syndrome
A ciliopathy that is characterized by congenital malformation of the brainstem and agenesis or hypoplasia of the cerebellar vermis leading to an abnormal respiratory pattern, nystagmus, hypotonia, ataxia, and delay in achieving motor milestones.
Identifier: DOID:0050777
Synonyms: JBTS; Joubert syndrome and related disorders
Parent terms: is a ciliopathy; is a cerebellar disease
Child terms with annotated genes: Joubert syndrome with orofaciodigital defect (1); Meckel syndrome 10 (1); Joubert syndrome 30 (1); Joubert syndrome 31 (1); Joubert syndrome 32 (1); Joubert syndrome 33 (1); Joubert syndrome 1 (1); Joubert syndrome 10 (1); Joubert syndrome 13 (1); Joubert syndrome 14 (1); Joubert syndrome 15 (1); Joubert Syndrome 16 (1); Joubert Syndrome 17 (1); Joubert Syndrome 18 (1); Joubert Syndrome 2 (1); Joubert syndrome 20 (1); Joubert syndrome 21 (1); Joubert syndrome 22 (1); Joubert syndrome 23 (1); Joubert syndrome 24 (1); Joubert syndrome 25 (1); Joubert Syndrome 26 (1); Joubert Syndrome 27 (1); Joubert Syndrome 28 (1); Joubert syndrome 3 (1); Joubert syndrome 4 (3); Joubert syndrome 5 (1); Joubert syndrome 6 (1); Joubert syndrome 7 (1); Joubert syndrome 8 (1); Joubert syndrome 9 (1); nephronophthisis 12 (1); nephronophthisis 14 (1)
